Organism: Mus musculus
Source: Enrichr library Allen Brain Atlas
Set type: genes expressed above or below the brain average in a brain structure
Resource: http://www.brain-map.org/

Up-regulated or higher (301):
Vwa5a, Fahd1, Fut7, Sh3tc1, Shroom1, Twsg1, Gad2, Insrr, Tap1, Tmc7, Lrrc38, Grk5, Slc6a1, Cmtm7, C6ORF211, Chad, Plb1, Ngb, Lpar5, Gprin3, Ptx3, Rxfp3, Zbp1, P3h3, Itgam,
Snx33, Mzf1, Hc, Zswim2, Adcy5, Smurf2, Scgb3a2, Acer3, Ecel1, Orc5, Plac1, C12ORF60, Tprkb, Acoxl, Fabp1, Sytl5, Zfp804a, Slc25a24, Gpr88, Cpb1, Gtsf1l, Cebpe, Lzts1, Hscb, Tmem190,
Igbp1, Plce1, Psma8, Tmem161b, Tyrp1, Postn, Peg10, Nphs2, Ngfr, Nrp2, Frmpd2, Wnt2, Or52i2, ZNF658, Rab4b, Gnai3, Lancl3, Ddah1, Elfn1, Npy2r, REG1A, G6pc1, Ssbp4, Derl2, Slc25a32,
Avil, Slc5a11, Wdpcp, Idh1, Gbx1, Pcdhac1, Slc5a7, Txnip, Cxcl10, Pgls, Slc26a2, Guca2a, Ttll4, Pdia5, Gnrh1, Gad1, Rgs9, Bet1, Gpc3, Arl6, Syt4, Il4ra, Uba1, Crip1, Lims2,
Grtp1, Il13ra1, Rassf8, Sectm1b, Polk, Or6s1, Lamc3, Mest, Tifa, Tmem176a, Magel2, Tac1, Shq1, Spink1, Slc10a4, Scn3a, Ptpn13, Mn1, Htr1a, Arg1, Nr2f2, Zdhhc11, Tacr1, OR1I1, Birc3,
Plscr1, Nr2c1, Magt1, Kiss1r, Tyms, Xkr9, Pde10a, Fgfbp1, Arhgap28, Grk1, Ebf4, Spag11b, Haus4, Pglyrp3, Zp2, Smtn, Tent5b, Zcrb1, Ranbp6, Hoxb8, Oprd1, Jmjd8, Rbm6, Idh2, Ung,
Pgc, Crabp2, Lox, Nlrc5, Cacna2d2, Leo1, Hhat, Akr1b10, Lrrc36, Fgd6, Eno4, Gabrg1, Mef2a, Odf1, Bik, Parp8, Stab1, Aqp2, Peli1, Epx, Slc35f1, Upb1, P2ry10, Pip, Pus10,
Cln3, Sardh, Mchr1, Nupr1, Glt6d1, Cyp24a1, Gpr149, Klk10, Gjd4, Ano1, Ascl1, Efhd1, Cdc20, Dppa4, Tacr3, Myoz1, SERPINA1, Tmem239, Pwp1, Tspan10, Chek1, Slc22a2, Gpr65, Rala, Cabyr,
Galnt4, Tbc1d16, Angptl7, Pebp4, Hey1, Trpc4, C1qtnf3, Hand1, Etfa, Mzt1, Mypn, Ctns, Isl1, Ripor2, Pdik1l, C11ORF85, Sema3c, Cox15, Ak7, Tm4sf20, Carf, Slc10a2, Gal, Gpx6, Hsd3b7,
Pola1, Rab44, Slc32a1, Slc18a3, Syde2, Abcc6, Atp11b, Mrps11, Timd4, Tcl1, Acsm5, Ric8b, Zscan20, Rbbp6, Eppin, Spcs2, Nts, Bcl2l10, Lrrc55, Coq8b, Alppl2, Txnrd2, Alcam, Entpd8, C2ORF44,
Glp1r, Ahsg, Epm2aip1, Cartpt, Ftcd, Gpr83, Prkab1, Gtf3c5, Sgcd, Nhej1, Slc12a1, Cpa1, Ifit1bl2, Sulf2, Lhx6, Lrrc40, Scara5, Adora2a, Ntrk1, Unc79, Tap2, Eaf2, Isoc1, Rab3b, Apln,
Htr4, Dedd2, Trat1, Snx20, Fstl5, Eps8l1, Zic1, Sft2d2, Mettl1, Lenep, SULT1C3, Mpzl2, Heatr6, Ufsp1, Mpo, Serpina9, Il17b, Tmem65, Slc13a1, Nab1, Pah, Ano2, Cdh8, Vav1, C11ORF65,
Dcxr

Down-regulated or lower (300):
Adamts17, Adcy3, Adcy9, Aen, Afap1, Agap1, Aimp1, Alkbh5, Allc, Ankib1, Ankrd26, Anks1, Anks6, Apaf1, Apbb2, Arap1, Arhgef37, Arl6ip4, Armc6, Atg4b, Atp4a, Atp9b, Bend6, Bicdl1, Blnk,
C10ORF88, C11ORF95, C16ORF58, C1qbp, C2cd2, C9ORF156, Camta2, Capn3, Carmil2, Casc3, Cbx4, Cbx8, Ccdc22, Ccdc43, Cdr2, Celsr2, Cenatac, Cep72, Clasp1, Clic6, Clk3, Coxfa4l2, Cript, Crybb1, Csnk1d,
Ctdnep1, Cxcl3, Dapk3, Dcaf6, Dcp2, Dcps, Ddx49, Ddx54, Dennd2c, Dhrs3, Dhx37, Dnajc12, Dok4, Drg2, Dscam, Ebag9, Edem3, Edn3, Ei24, Elavl1, Eloa, Eml1, Ercc5, Esf1, Esrrb,
Etnk2, Fbxo31, Fech, Fgf13, Fhip2a, Gas2, Gatad2a, Gdf7, Gfod1, Gigyf2, Glrx3, Glrx5, Gls2, Gnb5, Gnpda1, Golt1b, Hdhd2, Hecw1, Hemk2, Herc2, Hexa, Hmbox1, Hmx3, Cpd, Hoxc5,
Hoxd1, Hs3st1, Htra2, Ica1, Ihh, Inhbb, Inpp5e, Invs, Irgq, Itga7, Jund, Katnb1, Elk1, Elk3, Kcnq2, Kcns3, Kctd18, Kctd3, Kif26b, Kif5b, Kmt5a, Krt77, Lcorl, Lig3, Limch1, Lipt2,
Lman2, Lnx1, Mapk13, Mapkapk2, Mapkapk3, Mbd1, Mcm5, Med12, Med18, Med24, Mex3a, Mgat5, Micu1, Mier3, Mob2, Mon1a, Mpv17, Mreg, Mrm1, Mrps34, Mtch2, Mthfsd, Nanog, Naxe, Nkain1,
Noazfp, Nol10, Notch1, Npvf, Nr2f1, Nrn1, Nsd2, Nsrp1, Nvl, Osgin2, Otop3, Pdgfa, Pdrg1, Pelp1, Pgbd1, Phrf1, Pi4k2a, Pla2g5, Plch2, Plcz1, Pnpla7, Poglut1, Polr1c, Polr2a, Polr2j,
Polr3k, Porcn, Ppp2r3c, Ppp2r5e, Prcp, Psmb3, Psmf1, Pgf, Ptpn14, Pycr3, Pygo2, Qrich1, Rad1, Rap1gap2, Rara, Rbfa, Rbks, Rbm38, Rfx7, Rgp1, Rgs19, Rhoj, Rnd1, Rnf19a, Rnf217,
Rnf220, Rpa1, Rpgrip1, Ruvbl1, Rwdd1, Sae1, Samm50, Sanbr, Sars2, Sart1, Scamp1, Scnn1b, Scrn3, Sec23a, Sec23ip, Sec24b, Septin2, Septin7, Septin9, Sh3gl1, Sh3gl2, Shprh, Sin3a, Skic3, Slc11a1,
Slc16a1, Slc39a9, Slc72a1, Snap29, Snf8, Snn, Srp19, Ssna1, Sstr3, Stap1, Stk35, Stoml2, Stx8, Sv2b, Sypl1, Szt2, Taf1a, Tbata, Tbc1d1, Tbx21, Tbx22, Tcf19, Terf2ip, Tfap2a, Tfip11,
Tgm5, Timm10, Tlk1, Tlx3, Tmem170, Tmem216, Tmem43, Tnks2, Togaram1, Tomm22, Traf3, Trim14, Trpv6, Tsen2, Tspan12, Ttc19, Ttc21b, Ttc33, Ttll7, Uba3, Ube2g1, Ube2v2, Ube4b, Uimc1, Uncx,
Ush2a, Vax2, Vdr, Veph1, Vgll4, Vps13a, Wdr7, Wdr89, Wnt10b, Wnt9a, Yeats2, Zbtb4, Zc3h7b, Zcchc2, Zfp106, Zfp128, Zfp142, Zfp407, Zfp553, Zfp609, Zfp704, Zfp93, Zkscan6, Zmym1

Set: Pallidum, medial region
